# JAK3 Inhibitor II

Organism: Homo sapiens
Source: DSigDB
Evidence: kinase inhibitor profiling, RBC panel

Targets (6):
- FLT3 (fms related receptor tyrosine kinase 3): 6.34% of control activity at 0.5uM
- ALK (ALK receptor tyrosine kinase): 12.45% of control activity at 0.5uM
- TNK2 (tyrosine kinase non receptor 2): 10.54% of control activity at 0.5uM
- EGFR (epidermal growth factor receptor): 2.22% of control activity at 0.5uM
- STK10 (serine/threonine kinase 10): 14.49% of control activity at 0.5uM
- LTK (leukocyte receptor tyrosine kinase): 5.44% of control activity at 0.5uM
